Organism: Homo sapiens
Source: Enrichr library Enrichr Users Contributed Lists 2020
Set type: gene lists contributed by users
Resource: https://maayanlab.cloud/Enrichr

Genes (770):
ABCA1, ABCA7, ABCC3, ABCG1, ABHD4, ACKR3, ACOT7, ACTA2, ACTB, ACTN1, ADAM10, ADAM19, ADAMTS1, ADAMTS2, ADAMTS4, ADGRA2, ADNP2, ADRA1B, AEBP1, AFAP1, AGFG1, AGRN, AHNAK, AJUBA, AKAP12,
AKR1B10, AKR1B15, ALDH1A1, ALDH1A2, ALDH1A3, AMOTL2, ANKRD1, ANKRD6, ANLN, ANXA1, ANXA2, ANXA2P2, ANXA3, ANXA5, AOC1, APOE, ARF6, ARG2, ARHGAP29, ARHGAP44, ARHGEF40, ARID5A, ARIH1, ARL4C, ARPC1B,
ARSA, ASAP1, ASNS, ATAD2, ATF5, AVPI1, AXIN2, AXL, AZGP1, AZI2, B2M, BACE1, BAG2, BASP1, BCAM, BCAT1, BCL10, BCL2L1, BCL2L11, BCL3, BCL9L, BEX4, BIN2, BIRC3, BIRC5,
BNIP2, BOK, BRIP1, BSPRY, BST1, BST2, BTG1, BTG2, C1QB, C1QC, C1QTNF2, C1QTNF3, C1R, C1S, C3, C5, C5AR1, CAD, CADM1, CAMK1D, CAPG, CAPN2, CAPN5, CAPN6, CARHSP1,
CASP4, CASP5, CCDC120, CCL2, CCL28, CCNA2, CD14, CD163, CD1D, CD40, CD44, CD47, CD53, CD55, CD68, CDC42EP2, CDC50B, CDCA3, CDCA8, CDH13, CDH16, CDH3, CDHR2, CDK1, CDKN1A,
CDKN2A, CDKN2B, CDKN2C, CDO1, CDT1, CDV3, CEBPB, CEBPD, CELF2, CENPA, CEP170, CERCAM, CFH, CFI, CH25H, CHAF1A, CHIC2, CHMP2B, CHPF, CHST7, CITED2, CLDN1, CLDN4, CLN8, CMTM3,
CNKSR3, CNN2, COL14A1, COL15A1, COL18A1, COL1A1, COL1A2, COL3A1, COL4A2, COL8A1, COLEC12, COLGALT1, COMT, CORIN, CORO1C, CP, CPXM2, CRIP2, CRISPLD2, CRLF1, CRTAC1, CRTAP, CSF1, CSRNP2, CSRP1,
CSTB, CTHRC1, CTSC, CTSK, CTSS, CTSZ, CTTN, CTXN1, CXCL1, CXCL16, CXCL2, CXCL3, CYP1B1, DAB1, DAPP1, DCDC2, DCK, DCN, DDAH2, DDR2, DDX42, DDX54, DEGS1, DHX36, DHX38,
DHX9, DKK3, DNMT1, DOCK2, DPT, DPYSL3, DSE, DUSP1, DUSP6, DUSP8, DUT, DYNC1LI2, E2F1, EGFR, EGR1, EHD2, EIF1AX, EIF1AY, EIF4EBP1, ELF3, EMP1, ENC1, ENPP1, ENTPD2, EP300,
EPN3, ESM1, ESYT1, ESYT2, ETS2, EVC2, EVI2A, EXOSC8, EXT1, EZH1, F13A1, F2R, F3, FADS1, FAM110B, FAM111A, FAM114A1, FAM43A, FAT1, FBLIM1, FBLN1, FBLN2, FBN1, FGA, FGG,
FGL2, FIBIN, FLNA, FLOT2, FN1, FNDC3B, FOSL2, FOXM1, FOXP2, FRZB, FST, FSTL1, FXYD5, FZD1, GADD45B, GALNT15, GATA6, GBP1, GBP2, GBP3, GCNT2, GDA, GDF15, GJA1, GLIPR2,
GLIS2, GM2A, GMDS, GPC1, GPNMB, GPR176, GPT2, GREM1, GREM2, GRK5, GSN, GSTM1, GSTM5, GSTT1, GYPC, H6PD, HAVCR1, HBEGF, HK2, HLA-DQB1, HLA-DQB2, HLA-DRB1, HLA-DRB3, HLA-DRB4, HLA-DRB5,
HLX, HNRNPC, HNRNPCL1, HNRNPCL2, HNRNPCL4, HNRNPD, HNRNPM, HSD11B1, HSD17B11, HSP90B1, HSP90B2P, HSPB1, HSPB2, HSPB8, HTR2B, HTRA1, ICAM1, IER5, IFI27, IFI27L1, IFI27L2, IFI30, IFI44L, IFITM2, IFITM3,
IFNAR2, IFNLR1, IGFBP5, IGFBP7, IGSF6, IL10RB, IL13RA1, IL18R1, IL1R1, IL33, IL4R, IL6ST, INCENP, INHBB, IPMK, IRAK3, IRF6, ITGA1, ITGA11, ITGA3, ITGA5, ITGAV, ITGB1, ITGB2, ITGB4,
ITGB5, ITGB6, ITSN2, JAG1, JUN, JUNB, JUND, KAZN, KCTD10, KCTD11, KIF22, KLF5, KLF6, KLF7, KNSTRN, KRT19, KRTCAP2, L3MBTL3, LAMB2, LAMC2, LAPTM5, LASP1, LCN2, LGALS3, LHFPL2,
LIPA, LITAF, LMNA, LMNB1, LOX, LOXL1, LOXL2, LPAR1, LRG1, LRP10, LRRC75A, LRRFIP1, LRRK1, LSM2, LTBP2, LYNX1, LYNX1-SLURP2, MAFF, MAFK, MAP4, MAP4K5, MAP7D1, MAPK4, MARCKS, MCAM,
MCL1, MCM2, MCM5, MCM6, MCM7, MDFIC, MDK, MEDAG, MEP1A, MFAP4, MFAP5, MGAT1, MGP, MICAL2, MICALL2, MIS18BP1, MITD1, MMD, MMP23B, MNS1, MPZL1, MRC1, MRC2, MSANTD3, MSH6,
MSI2, MSRB3, MTAP, MTHFD2, MXD3, MXRA7, MYADM, MYH10, MYO1E, MYO1F, MYO9B, MYOF, NAB1, NAP1L1, NAP1L3, NCKAP1L, NDE1, NDN, NECAP1, NEDD9, NFIL3, NFKBIE, NFKBIZ, NGDN, NKD2,
NLN, NMI, NNMT, NOC4L, NOTCH3, NPAS2, NPDC1, NPHP4, NPY1R, NRF1, NRM, NRP1, NRP2, NSF, NT5DC2, NUP98, NUPR1, OGFOD3, OLFML2B, OMD, OSMR, OSR2, OTUD1, P2RY6, P4HA1,
PAFAH1B3, PALMD, PANX1, PARD6G, PARVA, PBXIP1, PCDH18, PCDH7, PCNA, PCOLCE, PCSK5, PCSK9, PDE4DIP, PDGFD, PDIA6, PDK4, PDLIM1, PDPN, PEA15, PF4, PF4V1, PGM2L1, PHF11, PHF20, PHIP,
PHLDA1, PHLDA3, PID1, PIM1, PKD2, PLA1A, PLA2G4A, PLAU, PLAUR, PLBD2, PLD4, PLEKHF1, PLEKHG2, PLEKHO2, PLK1, PLK2, PLOD3, PLP2, PNRC1, POLA1, POLE, PPFIBP1, PPIG, PPL, PPP1R15A,
PPP1R18, PPP1R3B, PPP2CA, PRC1, PRELP, PRKCB, PRKCSH, PRMT2, PROCR, PROM1, PRRT1, PSCA, PSIP1, PSMB8, PSMB9, PTGFRN, PTPN14, RAB32, RAB33B, RAD23A, RAD51, RAD51C, RALGDS, RAMP1, RARA,
RARRES1, RASA3, RASL12, RASSF2, RBM11, RBMS1, RBSN, RCN3, RELL1, RFTN1, RFX2, RGS16, RHOB, RHOG, RHOQ, RIN1, RNASE4, RND3, RNF144A, RNF145, RNF41, RPA1, RPA2, RPP30, RPRM,
RRAD, RRAS, RRM1, RTN4, RUNX1, RUNX1T1, RYK, S100A10, S100A11, S100A4, S100A6, SAMHD1, SASH1, SAV1, SBNO2, SCARA3, SCARA5, SCEL, SCIN, SCRN1, SDC1, SEC14L1, SEC24D, SEC61G, SEMA4C,
SEMA5A, SEMA6A, SERINC2, SERPINA10, SERPINA3, SERPINB1, SERPINB6, SERPINF1, SERPING1, SF3B2, SFR1, SFRP1, SFRP4, SGMS1, SH3BGRL3, SH3D19, SH3GLB1, SH3PXD2B, SIRPA, SIVA1, SLC12A4, SLC15A3, SLC16A1, SLC1A3, SLC20A1,
SLC23A2, SLC23A3, SLC25A24, SLC2A14, SLC2A3, SLC34A2, SLC35C1, SLC35H1, SLC38A2, SLC38A4, SLC4A11, SLC6A12, SLC6A18, SLC6A9, SLC75A1, SLC7A1, SLC7A6, SLFN11, SLFN13, SLIT3, SMAD2, SMIM15, SMIM3, SMOC2, SNRPA,
SNRPA1, SNRPD1, SNRPD2, SNX10, SNX18, SNX33, SOCS3, SP1, SP110, SPARC, SPHK1, SPIDR, SPON2, SPP1, SPRY1, SPTAN1, SRP72, SRPX2, STAB1, STAT3, STC1, STEAP1, STEAP1B, STEAP4, STK17B,
STRA6, STX11, STX17, SULT1C2, SYK, SYNE1, TACSTD2, TAGLN, TAOK3, TAP1, TAP2, TAPBP, TBC1D9, TCAF1, TCF25, TGFB1I1, TGFB3, TGFBI, TGIF1, THBS1, THBS2, THEMIS2, TIMP1, TIMP2, TIPIN,
TK1, TLE2, TLR2, TM4SF1, TMA16, TMED6, TMEM123, TMEM158, TMEM163, TMEM263, TMEM43, TMEM45A, TMEM50A, TMEM98, TMF1, TMPO, TNC, TNFAIP1, TNFAIP3, TNFRSF12A, TNFRSF1A, TNFRSF1B, TPBG, TPM2, TPM4,
TPR, TRAF3, TRPV2, TSLP, TSPO, TTC22, TUBA1A, TUBB, TUBB2B, TUBB6, TWSG1, TXNIP, TYROBP, UBD, UBE2C, UBE2L6, UGCG, UNC5C, UTP23, UVRAG, VASN, VAT1, VCAN, VCL, VGLL3,
VIM, VOPP1, WDHD1, WDR1, WIPF1, WTIP, YBX1, YBX3, YPEL2, ZBTB8A, ZC3HAV1L, ZCCHC7, ZEB2, ZFP36, ZFP36L1, ZFP37, ZMAT3, ZNF185, ZNF703, ZYX

Gene list: up pkd sig.
